Organism: Xenopus laevis
Source: Gene Ontology annotations
Aspect: biological process
Evidence codes: IEA electronic annotation; ISS sequence or structural similarity

Genes annotated directly (2):
- cul3.L (cullin 3 L homeolog): acts upstream of or within, ISS
- cul3.S (cullin 3 S homeolog): acts upstream of or within, ISS

Genes annotated directly: acts upstream of or within, IEA (7):
fermt1.L, fermt1.S, fermt2.L, fermt2.S, fermt3.L, ilk.S, pram1.S

GO term: integrin-mediated signaling pathway
The series of molecular signals initiated by an extracellular ligand binding to an integrin on the surface of a target cell, and ending with the regulation of a downstream cellular process, e.g. transcription.
Identifier: GO:0007229
Synonyms: integrin-mediated signalling pathway
Parent terms: is a cell surface receptor signaling pathway
